Organism: Homo sapiens
Source: ChEA3 tissue library, muscle
Content: genes co-expressed with the factor in samples of this tissue

Co-expressed genes (300):
ZBTB34, TTC28, KDM2B, SEMA6A, MAML3, DUSP16, ZBTB10, CHD7, MAP3K1, ACVR2B, ZNF496, NOTCH1, KDM3B, TET1, ARK2C, DNMT3A, KIF26A, MED12, FOXK1, SETD5, KDR, GARRE1, TNKS, WDR86, GREB1,
PLEKHG3, PTPRD, ZNF521, COLEC12, CSRNP3, RFX3, EP300, ELFN1, AXIN2, ASXL3, TSHZ1, AFDN, SALL4, GALNT8, KDM3A, RALGDS, KHNYN, PROM1, CELF1, TLN2, SERPINB9, CBFA2T2, HECTD4, TRIM71, KAT6A,
FZD10, MATN2, DCHS1, KANSL1, MLLT10, N4BP2, FBN3, HIC2, JARID2, RBFOX2, GAS7, DSC2, TNIK, LRP6, SIN3A, RCOR2, ZNF532, ARMCX4, UNC5C, GPR37, MAGEL2, HIF3A, ZNF792, PRTG, CRB2,
LEF1, ZSCAN18, NEURL1B, THSD7A, LIG3, MDFI, NCOA2, QPRT, ZNF609, PBX1, NYNRIN, POU2F1, FREM1, DENND2A, MBTD1, RREB1, COL27A1, NOL4L, CNTNAP2, SDK2, IRF2BP2, IGF1R, IL17RD, UNC5A, PHF21A,
SEMA6D, FIGNL2, GSE1, KMT2A, ARID1A, PLPPR5, EPB41L5, NINL, KNDC1, NHSL2, MED13L, RAB3D, SP6, KRT19, ZBTB46, TENM4, SLC29A4, STOX2, NSD1, PTPRS, MAML1, NSD3, POGZ, BCL9, RUNX1T1,
BAZ2A, TSPAN18, ZNF292, KMT2E, BRWD3, COL6A6, NNAT, EFS, DCP2, DIP2A, SP1, ARID1B, ZNF704, ARID3B, CREBBP, ADCY8, ARHGAP32, CTTNBP2, NBEA, ITGA9, ARID2, DNHD1, CERS4, TBX3, FAM193A,
BRD1, NRXN1, ARHGEF11, SMAD9, EFNB1, TCF20, SHC2, SESN3, NTN3, CUL7, HDAC5, PRKCE, ZNF318, SLC2A3, FGD5, LDB2, MARCHF6, TMTC2, BPTF, TET2, NDNF, PEG10, ARID3A, MIDEAS, ATP9A,
PLEKHA8, SIK3, PELI1, TENM1, GOLGA2P7, ZNF436, NIPBL, ARHGAP42, EPB41L3, ZNF74, IGSF1, ZNF395, PHIP, AFAP1L2, UBXN7, TRRAP, DCAF12L1, KCTD12, BACH2, RNF150, IGDCC4, DENND4C, SFMBT2, SETBP1, PRRC2B,
ACSS3, CDKN1C, TLX1, KIAA1958, ROBO2, NUMA1, FAM117B, CNOT1, SENP7, MEX3A, EHMT1, ZMYM2, LIN28A, NSUN7, LINGO2, GPC4, BNIP3P9, BAHCC1, TMEFF1, SYT2, ZNF740, KDM6B, SULT1C4, LYN, SNX27,
IGDCC3, GARNL3, NRK, PTK2, LIFR, LRIG3, SELENOV, ZNRF3, PTCH1, HUWE1, MAP4K2, ZCCHC14, TUT4, GLI3, TUBB2B, GPRASP1, PDS5B, CREB5, KCNQ2, KIF5C, RHOU, PLEKHG1, NELFA, FAM13A, ARHGAP36,
VWA5A, SETDB1, KDM5B, DNM1, DIP2B, FOXP4, RADIL, PRND, ADAMTS19, DSG2, ADNP, APLNR, CHODL, NTRK2, DCAF12L2, MAGI3, PARD3, GATAD2B, SLC2A1, PPP1R9A, MCC, CHD2, EFNA2, SNCAIP, EPHB2,
CAPN6, SFSWAP, CDK13, ARVCF, ADGRL1, MERTK, ASXL1, SPTBN2, FAT4, UBR4, PROKR1, CABIN1, DICER1, GNA13, INS-IGF2, BCORL1, RNF144A, RESF1, NCOA1, ARL5B, HTR1E, EP400, INTS3, C1QTNF4, GATA5

Transcription factor: ZNF516 (zinc finger protein 516)
